Bethlem myopathy 2
Mus musculus, Alliance of Genome Resources disease annotations

A Bethlem myopathy characterized by congenital hypotonia, myopathy and delayed motor development with eventual ambulation that has material basis in heterozygous mutation in the COL12A1 gene on chromosome 6q.

Identifier: DOID:0061201
Synonyms: BTHLM2; EDS, myopathic type; EDSMYP; EHLERS-DANLOS SYNDROME, MYOPATHIC TYPE
Parent terms: is a Bethlem myopathy; is a autosomal dominant disease
Evidence codes: IEA electronic annotation

Associated genes (1):
- Col12a1 (collagen, type XII, alpha 1): implicated via orthology, IEA based on COL12A1 (Hsa)
